Organism: Homo sapiens
Source: Enrichr library Rummagene signatures
Set type: gene sets mined from supplementary tables of open-access papers
Resource: https://rummagene.com/

Labelled up (542):
ZNF679 CCDC198 EIF4A3 FGD4 RFTN1 NOS3 ZSCAN18 KATNA1 GRAMD1C GABPB1 PIGZ PRSS35 CASP2 NEURL3 IRS2 ASB11 HPGD ZNF735 ISG15 CRYM SNAP91 SLCO4C1 RYR3 VPS37D CALCR
KLHL4 UGT2B10 PRRG4 PYM1 ZFHX3 EGFR BACH2 GALNT3 SLPI NEB MPZL2 HELZ2 UGT2B28 LGALS1 DACT2 CTSO IL13RA2 S100A6 CCKBR LGALS3 DSCAML1 GC OCIAD1 SMARCC2 DCAF8
RMDN2 EML3 PAX2 NMI FAM47E NME7 KATNAL2 FGF12 APOBEC3H PEMT BICC1 ANXA3 FRK JCHAIN HLA-DRB4 PCSK4 MR1 PTPN9 CHST13 PATL1 MYADM MAST3 ASTN1 MITF SNRNP40
BTBD9 GCNT2 HSD17B14 ZNF99 OAS3 PRODH DDX60 RBPMS ATP8A2 PPP1R13B FASTKD2 GUCY2D NMNAT2 KCNJ3 MELTF CNTN5 HLA-DRB5 GHR MEI4 ST8SIA1 VEPH1 SPOCK1 GGACT PSMA8 THBS1
TOLLIP PALMD TRIM58 ANXA13 NINJ2 LRRC7 INTS6 DKK1 EFTUD2 MSANTD2 KRABD5 CXCL3 AKNA G3BP1 IFI27 SLCO2A1 ZFP36 KCNV1 PLD5 FGF13 WDR62 PTGER3 HERC6 MAOB ACE2
BPIFB1 UGT2B15 UGT2B17 SYT12 KLRC4 LRRC56 FOXA2 THEM6 RRP12 HNF1B ENOX1 CEACAM6 COL4A4 CDH12 SLC35E1 CCL5 USH1C ZNF722 GPR50 HBB RASGRP3 CAPS2 ASB9 CCN1 ADGRG6
MTTP CDH8 TGFA S100G NRXN1 LGALS2 KHDRBS3 SLC20A2 SPOCK2 EDNRB KBTBD3 CDK11B UGT2B7 UGT2B11 ATOSB SLC46A3 LRRC31 REG1A ARMC8 PLA2G4C KLC2 SPP1 ZBBX GAL3ST1 P3H2
DPP4 CADM2 ANO3 ILDR2 TAFA2 DHX58 NTS PTCH1 LUZP2 SLC37A1 RAB9B H3C14 GHRHR SLC60A1 CALB1 PRR36 ENTREP1 PCNX2 SEMA3B RFX6 NPFFR2 TMC4 SPTAN1 KLHL24 BAIAP2
ZNF486 RIGI APOBEC3B CERT1 UGT2A3 IL11RA PLA1A NEMF APBA1 COL12A1 BCL2 PCBD1 LRRK2 AKR1C2 ODAD1 GJB1 RUNDC3B CNTNAP3C TKTL1 PSG8 FAM13C GSTA1 CCDC160 KCNH7 ZNF846
IPCEF1 EPB41L4A AQP3 RTCB ZNF208 BARHL2 HNF4G SLC6A9 PLPPR4 CAV1 LAMP3 SNTN DGKG BCO1 PGC TNFRSF11B BMP4 TENM4 H3C2 CHD1L PSG9 GSTA3 SLC17A3 HNF1A LY6G5C
CEACAM1 GAD1 U2SURP ETS1 PARN FRMD3 PDPK1 SMIM10L2B TNIP3 MFSD6 PLIN1 KLHL32 BMAL1 LHX8 COL28A1 SYTL2 LAMA2 SNX10 PSG1 GLRB MYRIP NTN4 CRLF1 SP100 DDC
PRSS27 HMGCLL1 ACSM3 CTC1 NFKBIA CASP5 CDK11A SLC67A1 UBE2L6 TOX APOBEC3F KYNU HLA-DRB1 IL6R GLUD1 CPEB1 FXYD3 TCTN2 HS6ST3 GAS2 AK5 PAK3 GALNT10 TINAG SKIL
FMO3 GRM7 FNDC3B ZNF827 NFKB2 TAP1 SYNE1 GJB2 CARD6 PDE1B REXO4 EDIL3 TRANK1 IL15 CNTNAP3 TRIM25 CDH1 MYO3A MTX1 RASL10B AFP LFNG ARMC10 LINGO2 VMAC
ZGRF1 LRRC4B CAMK2B CDH6 NEGR1 OAZ2 CYP3A5 LYZ ANKAR KHDC1L LRATD1 FGB SCN3A PDIA3 SMIM10 DLG2 CNTNAP3B AKIRIN2 NR1H4 ALOX5 SPAG4 NEDD4L VCAM1 PDSS2 SP140
RNF215 DPYD OASL PPT2 LCN2 CXCL2 CPM ALOX15 MMP1 ACCS SERPINA6 CD74 TLE6 ATP10D ZNF729 TMEFF2 NARF CALU CYS1 CXCL1 UGT1A6 SCGB3A1 RASSF8 DNAJC7 AKR1C1
GNAO1 GPHN CEACAM7 SP140L ITGB7 BPIFA1 ZMYND10 INVS KANK1 PSG7 TRMT9B APOBEC3G GSTA5 PSG6 PRSS16 SPATA32 AGR3 IFI44 RELB FTCD ZNF91 GRIK2 NIPAL2 HNRNPLL ZNF107
ANO10 APH1B ITPR3 SMIM10L2A PDPK2P HLA-DRA SLC16A7 LRP2 CCL20 HBD PPP1R1C KLRC2 ALDH3A1 ART3 ICAM2 MTSS1 TLL1 IFI27L2 PTN NTNG2 SLC5A12 H3C13 APOBEC3D FOXN3 DUSP4
TDRKH CAB39L NEK8 BRINP3 FABP3 MAMLD1 GLUD2 EIF2B2 RPS17 KHDC1 S100A16 PPP1R14C SMARCAL1 HLA-DRB3 IL7 NOXA1 PLXNB1 GNG11 CEACAM5 CLDN1 TANGO6 PSG4 TTLL6 IL1R1 PES1
HID1 TNFRSF9 COL4A3 GOLGA4 HDAC9 STX11 ZNF839 CLTRN HSPA4 ISG20 YY1 KLB COL19A1 BST2 MAPK10 KIF12 GSTA2 GLIS3 MME GTF2A2 REG1B KCNJ16 TMEM8B KIAA1217 COQ10A
SPTLC3 SYTL3 GSTCD VAV3 H3C15 FAM20C RHEBL1 CATSPERG PLEKHA6 NDUFAF6 EPHA10 DDI1 CDC25A SPINK1 UGT2B4 ELK3 CCDC3 EBI3 AKR1C4 PSG3 DOK5 ZNF506 AKR1C3 IFIH1 TLR6
UPK1B S100A2 IFI44L ACHE KDM2B STK32A TNN MICAL2 TXNRD1 RTN1 BIRC3 FOXM1 PTHLH SLC44A5 PARM1 FBXL16 PTGS2 DMXL1 DRC1 EPS8 FAM47E-STBD1 SYTL4 DHRS2 CASP4 CDH17
KRT19 MSMB TMEM229B PHLDB2 CCL2 GRK5 IFI27L1 IGFBP6 KCNA3 FOXK2 ZMAT1 WFDC2 FMR1 LRRC46 FRMD4B NR5A2 AR

Set: PMC7002300-41388 2019 1065 MOESM2 ESM.xlsx-UP-gene
Study: PMC7002300
